# regulation of skeletal muscle satellite cell proliferation (GO:0014842)

Organism: Rattus norvegicus
Source: miEAA, GO Annotations indirect mature

microRNAs (1):
rno-miR-21-5p
